Organism: Danio rerio
Source: FishEnrichr library GO Biological Process GeneRIF
Set type: genes linked to the term through PubMed papers that mention both

Genes (9):
- 192346
- aurka (aurora kinase A)
- bbs4 (Bardet-Biedl syndrome 4)
- cep131 (centrosomal protein 131)
- ehd1b (EH domain containing 1b)
- ehd3 (EH domain containing 3)
- nusap1 (nucleolar and spindle associated protein 1)
- plk1 (polo-like kinase 1 (Drosophila))
- tp53 (tumor protein p53)

Gene set: regulation of mitotic spindle assembly (GO:1901673)
